Organism: Rattus norvegicus
Source: Rat Genome Database disease ontology annotations
Evidence codes: IMP mutant phenotype

Genes annotated directly (2):
- Cryba1 (crystallin, beta A1): IMP PMID:21266465
- Cryba1<Nuc1Dbsa>: IMP PMID:21266465

Disease: Reticular Dystrophy of Retinal Pigment Epithelium
Identifier: DOID:9005232
Parent terms: is a dystrophies primarily involving the retinal pigment epithelium
